Organism: Xenopus laevis
Source: Alliance of Genome Resources disease annotations
Evidence codes: IEA electronic annotation

Associated genes (2):
- abcg5.S (ATP binding cassette subfamily G member 5 S homeolog): implicated via orthology, IEA based on ABCG5 (Hsa)
- abcg8.S (ATP binding cassette subfamily G member 8 S homeolog): implicated via orthology, IEA based on ABCG8 (Hsa)

Disease: sitosterolemia
An intestinal disease with autosomal recessive inheritance characterized by unrestricted intestinal absorption of both cholesterol and plant-derived cholesterol-like molecules resulting in xanthomas, arthralgia, premature atherosclerosis, and hemolytic anemia with stomatocytosis and macrothrombocytopenia.
Identifier: DOID:0090019
Synonyms: phytosterolemia; plant sterol storage disease; pseudohomozygous familial hypercholesterolemia; STSL
Parent terms: is a autosomal recessive disease; is a intestinal disease; is a Hypercholesterolemia
Child terms with annotated genes: sitosterolemia 2 (1); sitosterolemia 1 (1)
